GOBP_REGULATION_OF_MONOATOMIC_ION_TRANSMEMBRANE_TRANSPORT
Mus musculus, MSigDB 2026.2.Mm, GO biological process

regulation of monoatomic ion transmembrane transport

Exact source: GO:0034765

Members (360):
Slc26a6, Cacna1f, Calhm1, Cav1, P2rx4, Pkd2, Ednra, Ntsr1, Htr3b, Atg5, Kcnip1, Tcirg1, Kcnn2, Grin2a, Ehd3, Fgf13, Cyba, Chp1, Dhrs7c, Gimap3, Dpp10, Kcnip3, Akap5, Stac2, Cacng4,
Trpc1, Cav3, Xcl1, Cd63, Kcnn4, Oprl1, Nipsnap2, Slc8a1, Calca, Nppa, Drd3, Ppp3r1, Abcc9, Sln, Fbxo11, Stim1, Htr3a, Prnp, Snca, Fgf14, Prkce, Slc31a2, Selenon, Plp1, Kcnh2,
F2rl3, Gnb2, Lrrc38, Tgfb2, Prss8, Kcnj11, Atp1b2, Gsto1, Kcnk16, Kcnq1, Casq1, Scn10a, Cacng8, Akap6, Nedd4, Grin2c, Snta1, Bcl2, Fxyd7, Cacng6, S100a1, Atp2a1, Trdn, Fxyd1, Bax,
Stac3, Lrrc52, Cd19, Sco1, Arln, Mtor, Atp4b, Slmap, Cxcl9, Rgs4, Il4, Hcn1, Capn3, Bpifa5, Diaph1, Crbn, Strit1, Plcg2, Spg7, Gopc, Plcg1, Gjc2, Edn1, Nlgn3, Ptger3,
Ikbkb, Cab39, F2r, Kcng3, Dnm2, Cacna1d, Cacnb4, Tmem38a, Kcna1, Mtnr1b, Ptger2, Kcns2, Cacna1c, Kcne2, Fhl1, Lyn, Rapgef3, Tmem168, Pml, Nherf2, Wwp2, Cbarp, Akt1, Pdpk1, Cacng3,
Nol3, Zfas1, Nr3c2, Park7, Ppp3cc, Tmbim6, Rgs7, Agtr1a, Cacng1, Ifng, Mcub, Akap7, Gimap5, Tmc1, Cracr2a, Hamp2, Kcne1, Cacng2, Coa8, Fxyd5, Atp1a2, Chd7, Ptk2b, Ywhae, G6pdx,
Cacna2d1, Fxyd3, Trpc6, Ptger4, Flna, Fyn, Bpifa1, Kcnmb1, Slc26a9, Calm1, Heph, Cnksr3, Ppp3r2, Ubash3b, Kcne5, Fkbp1a, Clcn2, Taco1, Kcnk3, Gpr35, Prkd1, Stac, Prkg1, Mrln, Slc9a6,
Pln, Gstm7, Iscu, Kcne3, Sumo1, Nherf1, Pde4d, Ptpn22, Cx3cl1, Kcnab1, Slc36a2, Atp1b3, Stom, Tspan13, Nek4, Itgb3, Kcnab3, Cemip, Kcnrg, Npsr1, Ctss, Ucp2, Vmp1, Ppp3cb, Bdkrb1,
Sri, Ank3, Pirt, Bmp4, Ubqln1, Tmem38b, Stimate, Lcn2, Lrrc55, Tesc, Snap25, Kcnip4, Ms4a1, Oga, Calml3, Kcnip2, Tgfb1, Adrb1, Cxcl10, Grin2d, Kcnc1, Tlr9, Fcrl5, Gpr39, Arf1,
Bak1, Hrc, Kiss1r, Reln, Dlg1, Grin1, Ppp3ca, Nedd4l, Calm3, Dpp6, Commd1, Ms4a2, Jph3, Rgs9, Rangrf, Adrb2, Tmc2, Slc30a1, Ahr, Dmd, Cacnb3, Fkbp1b, Oprk1, Adcyap1r1, Calm2,
Arc, Camk2d, Wnk2, Lime1, Asic2, Lrrc26, Fxyd6, Sestd1, Alox5, Epo, Kcnj2, Fmr1, Ager, Snx27, Grin2b, Slc26a4, Wnk3, Mettl21c, Jsrp1, Amigo1, Dmxl2, Slc26a5, Stim2, Wnk1, Wnk4,
Gm28040, Afg3l2, Grk6, Psen2, Pik3cg, Kel, Ptpn3, G6pd2, Stk39, Cabp1, Kcnc2, Ffar1, Kcns1, Cacnb2, Osr1, Ryr2, Atp7a, Rgn, Map3k7, Cacnb1, Asph, Bin1, Casq2, Tcaf1, Atp1b1,
Rem1, Pik3c2a, Fgf12, Phb2, Edn3, Ano6, Kcng4, Atp2b4, Kif5b, F2, P2rx1, Myo5a, Pten, Scn1b, Pde4b, Ywhaq, Lhcgr, Vdac1, Ptafr, Ptgdr2, Atp4a, Sphk2, Ngf, Trpc3, Grm6,
Erln, Fxyd2, P2rx7, Clec4b1, Ubr3, Thy1, Agrn, Gper1, Abl1, P2rx5, Kcng1, Gria1, Nos1, Kcnj1, Hamp, Chrna4, Scn5a, Ptpn6, Il13, Drd1, Fxyd4, Cxcr3, Hk1, P2ry6, Atpsckmt,
Pcsk9, Cd4, Mmp9, Coro1a, Dysf, Kcnab2, Slc25a23, Ank2, Aplnr, Trpv1
